Organism: Rattus norvegicus
Source: miEAA, miRBase Seed family mature

microRNAs (1):
rno-miR-185-3p

microRNA set: UUCCUCU
